Organism: Homo sapiens
Source: Human Reference Atlas ASCT+B tables
Organ: bonemarrow pelvis
References: DOI: 10.1073/pnas.172384399

Gene markers (4):
- DNTT (DNA nucleotidylexotransferase)
- MME (membrane metalloendopeptidase)
- RAG1 (recombination activating 1)
- VPREB1 (V-set pre-B cell surrogate light chain 1)

Protein markers (4):
CD19+, CD10+/-, CD34+, CD127+/-

Cell type: pro B progenitor, bonemarrow pelvis
Located in: Bone marrow
